GO term: regulation of CAMKK-AMPK signaling cascade
Species: Danio rerio
Database: Gene Ontology annotations
Description: Any process that modulates the frequency, rate or extent of CAMKK-AMPK signaling cascade.
Identifier: GO:1905289
Parent terms: is a regulation of calcium-mediated signaling
Regulates: regulates CAMKK-AMPK signaling cascade
Aspect: biological process
Evidence codes: IBA biological aspect of ancestor

Genes annotated directly (1):
- htt (huntingtin): involved in, IBA
